Organism: Homo sapiens
Source: PanelApp Australia gene panels (green: diagnostic grade; amber: borderline; red: low evidence)

Genes on the panel (44):
- ACTB (actin beta): green, (monoallelic; Becker nevus, somatic mosaic, MIM# 604919) PMID:28347698
- AKT1 (AKT serine/threonine kinase 1): green, (monoallelic; Proteus syndrome, somatic	176920) PMID:33030203 PMID:21793738
- AKT3 (AKT serine/threonine kinase 3): green, (monoallelic; Megalencephaly syndromes) PMID:22729224 PMID:28969385
- ATP2A2 (ATPase sarcoplasmic/endoplasmic reticulum Ca2+ transporting 2): green, (monoallelic; Darier disease, MIM# 124200) PMID:30085326 PMID:26154588
- BRAF (B-Raf proto-oncogene, serine/threonine kinase): green, (monoallelic; Melanocytic naevus syndrome (MONDO:0044792; MIM#137550)) PMID:31111470
- CARD14 (caspase recruitment domain family member 14): amber, (monoallelic; Inflammatory linear verrucous epidermal naevus) PMID:34116062
- CSPP1 (centrosome and spindle pole associated protein 1): red, (unknown; Inflammatory linear verrucous epidermal naevus (ILVEN))
- FDFT1 (farnesyl-diphosphate farnesyltransferase 1): green, (monoallelic; porokeratosis MONDO:0006602, FDFT1-related) PMID:38653249
- FGFR1 (fibroblast growth factor receptor 1): green, (monoallelic; Epidermal naevi) PMID:26942290
- FGFR2 (fibroblast growth factor receptor 2): green, (monoallelic; Keratinocytic epidermal naevi) PMID:9728990 PMID:31937562
- FGFR3 (fibroblast growth factor receptor 3): green, (monoallelic; Epidermal naevi; Syringocystadenoma papilliferum) PMID:22499344 PMID:16841094
- GJA1 (gap junction protein alpha 1): red, (unknown; Inflammatory linear verrucous epidermal naevus (ILVEN)) PMID:27890787
- GNA11 (G protein subunit alpha 11): green, (monoallelic; Extensive dermal melanocytosis; Phakomatosis pigmentovascularis) PMID:26778290
- GNA13 (G protein subunit alpha 13): amber, (monoallelic; Ito hypomelanosis MONDO:0010302) PMID:39966435
- GNA14 (G protein subunit alpha 14): green, (monoallelic; Kaposiform endothelioma; Tufted angioma) PMID:27476652
- GNAQ (G protein subunit alpha q): green, (monoallelic; Extensive dermal melanocytosis; Sturge Weber syndrome) PMID:26778290
- GNAS (GNAS complex locus): green, (monoallelic; McCune-Albright syndrome) PMID:12970318 PMID:15126527
- HRAS (HRas proto-oncogene, GTPase): green, (monoallelic; Phakomatosis pigmentokeratotica; Epidermal naevi) PMID:22499344 PMID:22683711
- IDH1 (isocitrate dehydrogenase (NADP(+)) 1): green, (monoallelic; Maffucci syndrome; Ollier disease) PMID:22057234
- IDH2 (isocitrate dehydrogenase (NADP(+)) 2): green, (monoallelic; Maffucci syndrome; Ollier disease) PMID:22057234
- IKBKG (inhibitor of nuclear factor kappa B kinase regulatory subunit gamma): green, (x-linked; Incontinentia pigmenti, 308300) PMID:32908217 PMID:29077987
- KRAS (KRas proto-oncogene, GTPase): green, (monoallelic; Epidermal naevi; Schimmelpenning syndrome) PMID:22499344 PMID:22683711
- KRT1 (keratin 1): green, (monoallelic; Ichthyosis histrix; Epidermolytic hyperkeratosis) PMID:28532675 PMID:17255957
- KRT10 (keratin 10): green, (monoallelic; Epidermolytic hyperkeratosis; Pachyonychia congenita) PMID:25495838 PMID:29135017
- MAP2K1 (mitogen-activated protein kinase kinase 1): amber, (monoallelic; vascular malformations) PMID:29461977
- MAP3K3 (mitogen-activated protein kinase kinase kinase 3): green, (monoallelic; Verrucous haemangiomas) PMID:25728774
- MTOR (mechanistic target of rapamycin kinase): green, (monoallelic; Hypomelanosis of Ito/Blaschko-linear hypopigmentation) PMID:27159400
- MVD (mevalonate diphosphate decarboxylase): green, (monoallelic; Linear porokeratosis; Porokeratosis 7, multiple types, MIM# 614714) PMID:30942823 PMID:33491095
- NF1 (neurofibromin 1): green, (monoallelic; Neurofibromatosis type I, MIM#162200) PMID:14605872 PMID:17668375
- NF2 (NF2, moesin-ezrin-radixin like (MERLIN) tumor suppressor): green, (monoallelic; Schwannomatosis, somatic 162091; Meningioma, NF2-related, somatic 607174) PMID:29409008
- NRAS (NRAS proto-oncogene, GTPase): green, (monoallelic; Noonan syndrome; Melanocytic naevi) PMID:22499344 PMID:24006476
- PIK3CA (phosphatidylinositol-4,5-bisphosphate 3-kinase catalytic subunit alpha): green, (monoallelic; Vascular malformations; PIK3CA-related overgrowth syndromes) PMID:22499344 PMID:23100325
- PIK3R2 (phosphoinositide-3-kinase regulatory subunit 2): green, (monoallelic; Megalencephaly syndromes)
- PMVK (phosphomevalonate kinase): amber, (monoallelic; Linear porokeratosis; Porokeratosis 1, multiple types, MIM# 175800) PMID:30942823 PMID:26202976
- PORCN (porcupine O-acyltransferase): green, (x-linked; Focal dermal hypoplasia (MONDO:0010592; MIM#305600)) PMID:17546030 PMID:19309688
- PTEN (phosphatase and tensin homolog): green, (monoallelic; Epidermal naevi; Cowden syndrome) PMID:12471211 PMID:10749983
- PTPN11 (protein tyrosine phosphatase non-receptor type 11): red, (monoallelic; Noonan syndrome; Noonan syndrome with lentigines (LEOPARD))
- RASA1 (RAS p21 protein activator 1): amber, (monoallelic; Capillary malformation-arteriovenous malformation syndrome) PMID:30635911 PMID:24038909
- RHOA (ras homolog family member A): green, (monoallelic; Blaschko-linear hypopigmentation syndrome) PMID:31570889
- SMO (smoothened, frizzled class receptor): green, (monoallelic; Curry-Jones syndrome, MIM#601707) PMID:27236920
- SPRED1 (sprouty related EVH1 domain containing 1): green, (monoallelic; Legius syndrome, MIM#	611431) PMID:27423141
- TEK (TEK receptor tyrosine kinase): amber, (monoallelic; Venous malformations, multiple cutaneous and mucosal, 600195) PMID:27519652
- TSC1 (TSC complex subunit 1): green, (monoallelic; Tuberous sclerosis-1, MIM# 191100)
- TSC2 (TSC complex subunit 2): green, (monoallelic; Tuberous sclerosis-2, MIM# 613254)

Panel: Mosaic skin disorders
This panel contains genes that cause skin disorders as a result of somatic mutations and is suitable for use when affected tissue is being tested. Please also refer to the Vascular Malformations_Somatic and Vascular Malformations_Germline panels for genes associated predominantly with vascular malformations of the skin. With thanks to Genomics England PanelApp for the original design of this panel.
Parent terms: is a Dermatological disorders
